# outflow tract septum morphogenesis

Organism: Bos taurus
Source: Gene Ontology annotations
Aspect: biological process
Evidence codes: IEA electronic annotation

The process in which the anatomical structures of the outflow tract septum are generated and organized. The outflow tract septum is a partition in the outflow tract.

Genes annotated directly: involved in, IEA (11):
- BMP4 (bone morphogenetic protein 4)
- BMPR2 (bone morphogenetic protein receptor type 2)
- ENG (endoglin)
- GATA6 (GATA binding protein 6)
- LRP2 (LDL receptor related protein 2)
- NRP2 (neuropilin 2)
- ROBO2 (roundabout guidance receptor 2)
- SEMA3C (semaphorin 3C)
- TBX2 (T-box transcription factor 2)
- TBX20 (T-box transcription factor 20)
- ZFPM2 (zinc finger protein, FOG family member 2)

Identifier: GO:0003148
Parent terms: is a cardiac septum morphogenesis; part of outflow tract morphogenesis
